Organism: Homo sapiens
Source: COMPARTMENTS (Jensen lab), experiments channel; confidence from 1 to 5
Aspect: cellular component

Genes annotated directly (3):
- CNN3 (calponin 3): confidence 3, HPA
- PGM1 (phosphoglucomutase 1): confidence 3, HPA
- SEPTIN9 (septin 9): confidence 3, HPA

Genes annotated directly: confidence 1, HPA (105):
ABCB4, ACACA, AFAP1, ALG2, AMDHD1, ANAPC7, ANKRD23, APBB3, APOB, ARAP2, BFSP1, CAMTA2, CARNMT1, CCDC167, CCDC69, CNN2, CROCC, CRTAP, CWC25, DDX10, DENND2B, DFFA, DHRSX, DRC9, ERBB3,
FAM53A, FCHSD2, FMO3, GPATCH2, GPATCH3, GPR137, HAVCR2, KANSL1, KCTD17, KIF19, KLHL23, LPIN2, LRCH1, LRRC14, MAD1L1, MARCKSL1, MFSD6, MICALL2, MRPL34, MSRA, NDUFAF6, NEGR1, NFATC2, NIBAN2, NOTCH3,
NPM3, NT5C3B, NTAN1, ONECUT2, PAIP2B, PARVA, PDE12, PDLIM4, PDLIM5, PHC3, PODXL, POU6F1, PPP1R12A, PRAMEF12, PSMB3, PSMD1, RAI14, RARA, RGMA, RTN4R, SEPTIN3, SEPTIN5, SH3BP2, SHANK1, SIGLEC10,
SLC16A3, SNAP25, SPRYD3, SSBP4, SSH3, STAG2, STRN, STX6, STX8, TAGLN2, TARS1, TAS2R42, TBC1D9B, TCTN1, TIGD6, TLE1, TNNC1, TOPBP1, VSTM2L, WASHC3, ZC2HC1A, ZC3H4, ZCCHC3, ZFP62, ZNF174,
ZNF185, ZNF268, ZNF74, ZNF768, ZSCAN22

Genes annotated directly: confidence 2, HPA (139):
- TRPC7 (transient receptor potential cation channel subfamily C member 7)
- IFRD2 (interferon related developmental regulator 2)
- NMT1 (N-myristoyltransferase 1)
- VPS28 (VPS28 subunit of ESCRT-I)
- YWHAG (tyrosine 3-monooxygenase/tryptophan 5-monooxygenase activation protein gamma)
- CCDC121 (coiled-coil domain containing 121)
- WDR47 (WD repeat domain 47)
- DBN1 (drebrin 1)
- FNDC7 (fibronectin type III domain containing 7)
- MYH9 (myosin heavy chain 9)
- LMO7 (LIM domain 7)
- TRUB1 (TruB pseudouridine synthase family member 1)
- PDLIM7 (PDZ and LIM domain 7)
- PAWR (pro-apoptotic WT1 regulator)
- CENPB (centromere protein B)
- MCRS1 (microspherule protein 1)
- P2RX4 (purinergic receptor P2X 4)
- RNF25 (ring finger protein 25)
- SMTN (smoothelin)
- BCO1 (beta-carotene oxygenase 1)
- KANSL2 (KAT8 regulatory NSL complex subunit 2)
- CDC42EP4 (CDC42 effector protein 4)
- FLNA (filamin A)
- GANC (glucosidase alpha, neutral C)
- MPRIP (myosin phosphatase Rho interacting protein)
- MUC16 (mucin 16, cell surface associated)
- FRMD1 (FERM domain containing 1)
- PSTK (phosphoseryl-tRNA kinase)
- TMTC2 (transmembrane O-mannosyltransferase targeting cadherins 2)
- ERAL1 (Era like 12S mitochondrial rRNA chaperone 1)
- NAA60 (N-alpha-acetyltransferase 60, NatF catalytic subunit)
- LRIF1 (ligand dependent nuclear receptor interacting factor 1)
- LRRFIP2 (LRR binding FLII interacting protein 2)
- HNRNPU (heterogeneous nuclear ribonucleoprotein U)
- UBE2K (ubiquitin conjugating enzyme E2 K)
- RFLNB (refilin B)
- SVIL (supervillin)
- PRSS12 (serine protease 12)
- BICDL2 (BICD family like cargo adaptor 2)
- KLC3 (kinesin light chain 3)
- MAP7D3 (MAP7 domain containing 3)
- AVEN (apoptosis and caspase activation inhibitor)
- WDR35 (WD repeat domain 35)
- ZBTB8A (zinc finger and BTB domain containing 8A)
- TEKT5 (tektin 5)
- ARHGAP33 (Rho GTPase activating protein 33)
- INTS6 (integrator complex subunit 6)
- ICE1 (interactor of little elongation complex ELL subunit 1)
- ORC4 (origin recognition complex subunit 4)
- PTPN11 (protein tyrosine phosphatase non-receptor type 11)
- TRIM71 (tripartite motif containing 71)
- GSN (gelsolin)
- LCP1 (lymphocyte cytosolic protein 1)
- ANO7 (anoctamin 7)
- LUZP1 (leucine zipper protein 1)
- F13A1 (coagulation factor XIII A chain)
- NFE2 (nuclear factor, erythroid 2)
- GPATCH11 (G-patch domain containing 11)
- STRN3 (striatin 3)
- KNTC1 (kinetochore associated 1)
- TRNAU1AP (tRNA selenocysteine 1 associated protein 1)
- SHLD2 (shieldin complex subunit 2)
- CYP20A1 (cytochrome P450 family 20 subfamily A member 1)
- TAX1BP3 (Tax1 binding protein 3)
- BCO2 (beta-carotene oxygenase 2)
- TATDN3 (TatD DNase domain containing 3)
- SCNN1D (sodium channel epithelial 1 subunit delta)
- LIMA1
- MAP3K10 (mitogen-activated protein kinase kinase kinase 10)
- C9orf72 (C9orf72-SMCR8 complex subunit)
- CDC42EP1 (CDC42 effector protein 1)
- SEPTIN10 (septin 10)
- TMEM17 (transmembrane protein 17)
- ACTN1 (actinin alpha 1)
- LHFPL2 (LHFPL tetraspan subfamily member 2)
- FHL2 (four and a half LIM domains 2)
- KCNK6 (potassium two pore domain channel subfamily K member 6)
- SLC25A48 (solute carrier family 25 member 48)
- FGD4 (FYVE, RhoGEF and PH domain containing 4)
- BZW2 (basic leucine zipper and W2 domains 2)
- LAD1 (ladinin 1)
- FAM216A (family with sequence similarity 216 member A)
- LSM6 (LSM6 homolog, U6 small nuclear RNA and mRNA degradation associated)
- LYSMD4 (LysM domain containing 4)
- FABP2 (fatty acid binding protein 2)
- UQCC1 (ubiquinol-cytochrome c reductase complex assembly factor 1)
- ZBED1 (zinc finger BED-type containing 1)
- SEPTIN2 (septin 2)
- TCERG1 (transcription elongation regulator 1)
- JTB (jumping translocation breakpoint)
- TMOD3 (tropomodulin 3)
- CALD1 (caldesmon 1)
- EXD3 (exonuclease 3'-5' domain containing 3)
- DHDH (dihydrodiol dehydrogenase)
- NCOA5 (nuclear receptor coactivator 5)
- ZNF846 (zinc finger protein 846)
- PPP1R12B (protein phosphatase 1 regulatory subunit 12B)
- AMIGO3 (adhesion molecule with Ig like domain 3)
- SIPA1L1 (signal induced proliferation associated 1 like 1)
- ENOX2 (ecto-NOX disulfide-thiol exchanger 2)
- CNNM4 (cyclin and CBS domain divalent metal cation transport mediator 4)
- CSGALNACT1 (chondroitin sulfate N-acetylgalactosaminyltransferase 1)
- SYNPO (synaptopodin)
- MARCHF7 (membrane associated ring-CH-type finger 7)
- TAF5 (TATA-box binding protein associated factor 5)
- IFT46 (intraflagellar transport 46)
- GPX8 (glutathione peroxidase 8 (putative))
- ACTN4 (actinin alpha 4)
- CTPS1 (CTP synthase 1)
- TMEM186 (transmembrane protein 186)
- CENPQ (centromere protein Q)
- MRPS10 (mitochondrial ribosomal protein S10)
- HELZ (helicase with zinc finger)
- DDX59 (DEAD-box helicase 59)
- CLK4 (CDC like kinase 4)
- PLAT (plasminogen activator, tissue type)
- SEPTIN7 (septin 7)
- SLC46A3 (solute carrier family 46 member 3)
- ATP6V1H (ATPase H+ transporting V1 subunit H)
- EIF2B4 (eukaryotic translation initiation factor 2B subunit delta)
- PALLD (palladin, cytoskeletal associated protein)
- WWC3 (WWC family member 3)
- NCAPG (non-SMC condensin I complex subunit G)
- H1-0 (H1.0 linker histone)
- WDR93 (WD repeat domain 93)
- PRKRIP1 (PRKR interacting protein 1)
- CFAP119 (cilia and flagella associated protein 119)
- FLNB (filamin B)
- ACTN2 (actinin alpha 2)
- FSD1L (fibronectin type III and SPRY domain containing 1 like)
- MYH10 (myosin heavy chain 10)
- SZT2 (SZT2 subunit of KICSTOR complex)
- NPFFR2 (neuropeptide FF receptor 2)
- CTDP1 (CTD phosphatase 1)
- TEKT2 (tektin 2)
- DDC (dopa decarboxylase)
- XIRP1
- YOD1 (YOD1 deubiquitinase)
- PSMD9 (proteasome 26S subunit, non-ATPase 9)

Term: actin filament
A filamentous structure formed of a two-stranded helical polymer of the protein actin and associated proteins. Actin filaments are a major component of the contractile apparatus of skeletal muscle and the microfilaments of the cytoskeleton of eukaryotic cells. The filaments, comprising polymerized globular actin molecules, appear as flexible structures with a diameter of 5-9 nm. They are organized into a variety of linear bundles, two-dimensional networks, and three dimensional gels. In the cytoskeleton they are most highly concentrated in the cortex of the cell just beneath the plasma membrane.
Identifier: GO:0005884
Synonyms: microfilament
Parent terms: is a polymeric cytoskeletal fiber; part of actin cytoskeleton
